primary polycythemia
Rattus norvegicus, Rat Genome Database disease ontology annotations

A polycythemia that has material basis in factors intrinsic to red cell precursors.

Identifier: DOID:10780
Synonyms: familial erythrocytosis; familiar polycythemia; primary polycythemias
Parent terms: is a polycythemia
Child terms with annotated genes: familial erythrocytosis 2 (2); familial erythrocytosis 1 (3); familial erythrocytosis 5 (1); familial erythrocytosis 3 (3); familial erythrocytosis 4 (2); familial erythrocytosis 8 (1); familial erythrocytosis 7 (2); familial erythrocytosis 6 (1); polycythemia vera (10)
Evidence codes: ISO sequence orthology

Genes annotated directly (1):
- Hbb-b1 (hemoglobin, beta adult major chain): ISO from ClinVar PMID:11074558

Further genes annotated to more specific terms (18):
- Bcl2l1 (Bcl2-like 1)
- Bpgm (bisphosphoglycerate mutase)
- Cd36 (CD36 molecule)
- Egln1 (egl-9 family hypoxia-inducible factor 1)
- Elane (elastase, neutrophil expressed)
- Epas1 (endothelial PAS domain protein 1)
- Epo (erythropoietin)
- Epor (erythropoietin receptor)
- Fbln2 (fibulin 2)
- Glra2 (glycine receptor, alpha 2)
- Gsr (glutathione-disulfide reductase)
- Gstm1 (glutathione S-transferase mu 1)
- Hba-a1 (hemoglobin alpha, adult chain 1)
- Hba-a2 (hemoglobin alpha, adult chain 2)
- Hfe (homeostatic iron regulator)
- Jak2 (Janus kinase 2)
- Sh2b3 (SH2B adaptor protein 3)
- Vhl (von Hippel-Lindau tumor suppressor)
